# chromatin remodeling (GO:0006338) (part 2 of 2)

Organism: Homo sapiens
Source: miEAA, GO Annotations indirect mature

microRNAs, continued:
hsa-miR-4711-5p, hsa-miR-4712-5p, hsa-miR-4713-3p, hsa-miR-4713-5p, hsa-miR-4715-3p, hsa-miR-4715-5p, hsa-miR-4716-3p, hsa-miR-4716-5p, hsa-miR-4719, hsa-miR-4720-5p, hsa-miR-4721, hsa-miR-4722-3p, hsa-miR-4722-5p, hsa-miR-4723-3p, hsa-miR-4723-5p, hsa-miR-4724-3p, hsa-miR-4724-5p, hsa-miR-4725-3p, hsa-miR-4726-3p, hsa-miR-4726-5p, hsa-miR-4727-5p, hsa-miR-4728-5p, hsa-miR-4729, hsa-miR-4731-3p, hsa-miR-4731-5p,
hsa-miR-4732-5p, hsa-miR-4733-3p, hsa-miR-4733-5p, hsa-miR-4735-3p, hsa-miR-4735-5p, hsa-miR-4737, hsa-miR-4738-3p, hsa-miR-4739, hsa-miR-4741, hsa-miR-4742-3p, hsa-miR-4742-5p, hsa-miR-4743-3p, hsa-miR-4743-5p, hsa-miR-4744, hsa-miR-4745-3p, hsa-miR-4745-5p, hsa-miR-4746-3p, hsa-miR-4746-5p, hsa-miR-4747-5p, hsa-miR-4748, hsa-miR-4749-3p, hsa-miR-4749-5p, hsa-miR-4750-3p, hsa-miR-4751, hsa-miR-4752,
hsa-miR-4753-3p, hsa-miR-4753-5p, hsa-miR-4755-3p, hsa-miR-4755-5p, hsa-miR-4756-3p, hsa-miR-4756-5p, hsa-miR-4758-5p, hsa-miR-4759, hsa-miR-4760-3p, hsa-miR-4760-5p, hsa-miR-4761-3p, hsa-miR-4762-5p, hsa-miR-4763-3p, hsa-miR-4763-5p, hsa-miR-4764-3p, hsa-miR-4764-5p, hsa-miR-4766-3p, hsa-miR-4767, hsa-miR-4768-3p, hsa-miR-4768-5p, hsa-miR-4769-3p, hsa-miR-4769-5p, hsa-miR-4770, hsa-miR-4772-3p, hsa-miR-4772-5p,
hsa-miR-4773, hsa-miR-4774-5p, hsa-miR-4775, hsa-miR-4776-3p, hsa-miR-4777-3p, hsa-miR-4777-5p, hsa-miR-4778-3p, hsa-miR-4778-5p, hsa-miR-4779, hsa-miR-4781-3p, hsa-miR-4781-5p, hsa-miR-4782-3p, hsa-miR-4782-5p, hsa-miR-4783-3p, hsa-miR-4784, hsa-miR-4786-5p, hsa-miR-4787-5p, hsa-miR-4789-3p, hsa-miR-4789-5p, hsa-miR-4790-3p, hsa-miR-4790-5p, hsa-miR-4793-3p, hsa-miR-4793-5p, hsa-miR-4794, hsa-miR-4795-3p,
hsa-miR-4795-5p, hsa-miR-4796-3p, hsa-miR-4796-5p, hsa-miR-4797-3p, hsa-miR-4797-5p, hsa-miR-4799-3p, hsa-miR-4799-5p, hsa-miR-4801, hsa-miR-4802-3p, hsa-miR-4802-5p, hsa-miR-4803, hsa-miR-483-3p, hsa-miR-483-5p, hsa-miR-484, hsa-miR-485-3p, hsa-miR-485-5p, hsa-miR-486-3p, hsa-miR-487a-3p, hsa-miR-487a-5p, hsa-miR-487b-3p, hsa-miR-487b-5p, hsa-miR-488-3p, hsa-miR-490-3p, hsa-miR-491-3p, hsa-miR-491-5p,
hsa-miR-493-3p, hsa-miR-493-5p, hsa-miR-494-3p, hsa-miR-495-3p, hsa-miR-495-5p, hsa-miR-496, hsa-miR-497-3p, hsa-miR-497-5p, hsa-miR-498-5p, hsa-miR-4999-3p, hsa-miR-499a-3p, hsa-miR-499a-5p, hsa-miR-499b-3p, hsa-miR-5000-5p, hsa-miR-5001-3p, hsa-miR-5001-5p, hsa-miR-5002-5p, hsa-miR-5003-3p, hsa-miR-5004-3p, hsa-miR-5004-5p, hsa-miR-5006-3p, hsa-miR-5006-5p, hsa-miR-5007-3p, hsa-miR-5007-5p, hsa-miR-5008-5p,
hsa-miR-500a-3p, hsa-miR-500a-5p, hsa-miR-500b-3p, hsa-miR-500b-5p, hsa-miR-501-5p, hsa-miR-5010-5p, hsa-miR-5011-3p, hsa-miR-5011-5p, hsa-miR-503-3p, hsa-miR-503-5p, hsa-miR-504-3p, hsa-miR-504-5p, hsa-miR-5047, hsa-miR-505-3p, hsa-miR-505-5p, hsa-miR-506-3p, hsa-miR-506-5p, hsa-miR-507, hsa-miR-508-3p, hsa-miR-508-5p, hsa-miR-5087, hsa-miR-5088-3p, hsa-miR-5088-5p, hsa-miR-5089-5p, hsa-miR-509-3-5p,
hsa-miR-509-5p, hsa-miR-5090, hsa-miR-5092, hsa-miR-5094, hsa-miR-510-3p, hsa-miR-510-5p, hsa-miR-5100, hsa-miR-511-3p, hsa-miR-511-5p, hsa-miR-512-3p, hsa-miR-512-5p, hsa-miR-513a-3p, hsa-miR-513a-5p, hsa-miR-513b-3p, hsa-miR-513b-5p, hsa-miR-513c-3p, hsa-miR-513c-5p, hsa-miR-514b-5p, hsa-miR-515-5p, hsa-miR-516a-3p, hsa-miR-516a-5p, hsa-miR-516b-3p, hsa-miR-516b-5p, hsa-miR-517-5p, hsa-miR-5186,
hsa-miR-5187-5p, hsa-miR-5189-3p, hsa-miR-518a-5p, hsa-miR-518d-5p, hsa-miR-518e-5p, hsa-miR-518f-5p, hsa-miR-5190, hsa-miR-5191, hsa-miR-5192, hsa-miR-5193, hsa-miR-5194, hsa-miR-5195-3p, hsa-miR-5196-3p, hsa-miR-5196-5p, hsa-miR-5197-3p, hsa-miR-5197-5p, hsa-miR-519a-3p, hsa-miR-519a-5p, hsa-miR-519b-3p, hsa-miR-519b-5p, hsa-miR-519c-3p, hsa-miR-519c-5p, hsa-miR-519d-3p, hsa-miR-519d-5p, hsa-miR-519e-5p,
hsa-miR-520a-3p, hsa-miR-520a-5p, hsa-miR-520b-3p, hsa-miR-520c-3p, hsa-miR-520c-5p, hsa-miR-520d-3p, hsa-miR-520d-5p, hsa-miR-520e-3p, hsa-miR-520f-5p, hsa-miR-520g-3p, hsa-miR-520g-5p, hsa-miR-520h, hsa-miR-522-5p, hsa-miR-523-5p, hsa-miR-524-3p, hsa-miR-524-5p, hsa-miR-525-3p, hsa-miR-525-5p, hsa-miR-526a-5p, hsa-miR-526b-3p, hsa-miR-526b-5p, hsa-miR-527, hsa-miR-532-3p, hsa-miR-539-3p, hsa-miR-539-5p,
hsa-miR-541-3p, hsa-miR-541-5p, hsa-miR-542-3p, hsa-miR-543, hsa-miR-544a, hsa-miR-544b, hsa-miR-545-5p, hsa-miR-548a-3p, hsa-miR-548a-5p, hsa-miR-548aa, hsa-miR-548ab, hsa-miR-548ac, hsa-miR-548ad-5p, hsa-miR-548ae-3p, hsa-miR-548ae-5p, hsa-miR-548ah-3p, hsa-miR-548ah-5p, hsa-miR-548aj-3p, hsa-miR-548aj-5p, hsa-miR-548ak, hsa-miR-548am-3p, hsa-miR-548am-5p, hsa-miR-548an, hsa-miR-548ao-5p, hsa-miR-548ap-3p,
hsa-miR-548ap-5p, hsa-miR-548aq-3p, hsa-miR-548aq-5p, hsa-miR-548ar-3p, hsa-miR-548ar-5p, hsa-miR-548as-3p, hsa-miR-548as-5p, hsa-miR-548at-3p, hsa-miR-548at-5p, hsa-miR-548au-3p, hsa-miR-548au-5p, hsa-miR-548av-3p, hsa-miR-548av-5p, hsa-miR-548aw, hsa-miR-548ax, hsa-miR-548ay-3p, hsa-miR-548ay-5p, hsa-miR-548az-3p, hsa-miR-548az-5p, hsa-miR-548b-3p, hsa-miR-548b-5p, hsa-miR-548bb-3p, hsa-miR-548bb-5p, hsa-miR-548c-3p, hsa-miR-548c-5p,
hsa-miR-548d-3p, hsa-miR-548d-5p, hsa-miR-548e-3p, hsa-miR-548e-5p, hsa-miR-548f-3p, hsa-miR-548f-5p, hsa-miR-548g-5p, hsa-miR-548h-3p, hsa-miR-548h-5p, hsa-miR-548i, hsa-miR-548j-3p, hsa-miR-548j-5p, hsa-miR-548k, hsa-miR-548l, hsa-miR-548n, hsa-miR-548o-3p, hsa-miR-548o-5p, hsa-miR-548p, hsa-miR-548s, hsa-miR-548t-3p, hsa-miR-548t-5p, hsa-miR-548u, hsa-miR-548w, hsa-miR-548x-3p, hsa-miR-548x-5p,
hsa-miR-548y, hsa-miR-548z, hsa-miR-550b-2-5p, hsa-miR-551b-5p, hsa-miR-552-5p, hsa-miR-555, hsa-miR-557, hsa-miR-5571-3p, hsa-miR-5571-5p, hsa-miR-5572, hsa-miR-558, hsa-miR-5580-3p, hsa-miR-5581-3p, hsa-miR-5581-5p, hsa-miR-5582-3p, hsa-miR-5582-5p, hsa-miR-5583-3p, hsa-miR-5583-5p, hsa-miR-5584-3p, hsa-miR-5584-5p, hsa-miR-5586-3p, hsa-miR-5586-5p, hsa-miR-5588-3p, hsa-miR-5588-5p, hsa-miR-5589-3p,
hsa-miR-5589-5p, hsa-miR-559, hsa-miR-5590-3p, hsa-miR-5590-5p, hsa-miR-5591-5p, hsa-miR-561-3p, hsa-miR-561-5p, hsa-miR-564, hsa-miR-567, hsa-miR-568, hsa-miR-5680, hsa-miR-5681a, hsa-miR-5681b, hsa-miR-5682, hsa-miR-5683, hsa-miR-5684, hsa-miR-5688, hsa-miR-5689, hsa-miR-5690, hsa-miR-5691, hsa-miR-5692a, hsa-miR-5692b, hsa-miR-5692c, hsa-miR-5693, hsa-miR-5694,
hsa-miR-5696, hsa-miR-5697, hsa-miR-5698, hsa-miR-5699-3p, hsa-miR-5699-5p, hsa-miR-570-3p, hsa-miR-5702, hsa-miR-5703, hsa-miR-5706, hsa-miR-571, hsa-miR-573, hsa-miR-574-5p, hsa-miR-576-3p, hsa-miR-576-5p, hsa-miR-578, hsa-miR-5787, hsa-miR-579-3p, hsa-miR-580-3p, hsa-miR-580-5p, hsa-miR-581, hsa-miR-582-3p, hsa-miR-582-5p, hsa-miR-583, hsa-miR-584-3p, hsa-miR-584-5p,
hsa-miR-585-5p, hsa-miR-586, hsa-miR-587, hsa-miR-588, hsa-miR-589-3p, hsa-miR-589-5p, hsa-miR-590-3p, hsa-miR-590-5p, hsa-miR-592, hsa-miR-598-3p, hsa-miR-599, hsa-miR-600, hsa-miR-602, hsa-miR-603, hsa-miR-605-3p, hsa-miR-605-5p, hsa-miR-606, hsa-miR-6069, hsa-miR-607, hsa-miR-6071, hsa-miR-6073, hsa-miR-6074, hsa-miR-6075, hsa-miR-6077, hsa-miR-6078,
hsa-miR-6079, hsa-miR-608, hsa-miR-6081, hsa-miR-6083, hsa-miR-6086, hsa-miR-6088, hsa-miR-6089, hsa-miR-609, hsa-miR-6090, hsa-miR-610, hsa-miR-611, hsa-miR-6124, hsa-miR-6126, hsa-miR-6127, hsa-miR-6128, hsa-miR-6129, hsa-miR-613, hsa-miR-6130, hsa-miR-6131, hsa-miR-6132, hsa-miR-6133, hsa-miR-6134, hsa-miR-614, hsa-miR-615-3p, hsa-miR-615-5p,
hsa-miR-616-5p, hsa-miR-6165, hsa-miR-618, hsa-miR-619-3p, hsa-miR-619-5p, hsa-miR-620, hsa-miR-622, hsa-miR-623, hsa-miR-624-3p, hsa-miR-625-5p, hsa-miR-626, hsa-miR-627-3p, hsa-miR-628-5p, hsa-miR-629-3p, hsa-miR-629-5p, hsa-miR-630, hsa-miR-632, hsa-miR-633, hsa-miR-636, hsa-miR-637, hsa-miR-640, hsa-miR-642a-3p, hsa-miR-642a-5p, hsa-miR-642b-3p, hsa-miR-642b-5p,
hsa-miR-643, hsa-miR-644a, hsa-miR-645, hsa-miR-646, hsa-miR-6499-3p, hsa-miR-6499-5p, hsa-miR-650, hsa-miR-6501-3p, hsa-miR-6501-5p, hsa-miR-6502-3p, hsa-miR-6503-3p, hsa-miR-6503-5p, hsa-miR-6504-3p, hsa-miR-6504-5p, hsa-miR-6505-5p, hsa-miR-6506-5p, hsa-miR-6507-3p, hsa-miR-6507-5p, hsa-miR-6508-3p, hsa-miR-6509-3p, hsa-miR-6509-5p, hsa-miR-651-3p, hsa-miR-6510-3p, hsa-miR-6511a-5p, hsa-miR-6511b-5p,
hsa-miR-6512-3p, hsa-miR-6512-5p, hsa-miR-6513-3p, hsa-miR-6513-5p, hsa-miR-6514-3p, hsa-miR-6514-5p, hsa-miR-6515-3p, hsa-miR-6515-5p, hsa-miR-6516-5p, hsa-miR-652-3p, hsa-miR-654-3p, hsa-miR-654-5p, hsa-miR-655-3p, hsa-miR-655-5p, hsa-miR-656-3p, hsa-miR-656-5p, hsa-miR-657, hsa-miR-659-3p, hsa-miR-660-3p, hsa-miR-661, hsa-miR-663a, hsa-miR-664a-3p, hsa-miR-664a-5p, hsa-miR-664b-3p, hsa-miR-665,
hsa-miR-670-5p, hsa-miR-671-3p, hsa-miR-671-5p, hsa-miR-6715a-3p, hsa-miR-6715b-5p, hsa-miR-6716-5p, hsa-miR-6719-3p, hsa-miR-6720-5p, hsa-miR-6721-5p, hsa-miR-6722-3p, hsa-miR-6722-5p, hsa-miR-6726-5p, hsa-miR-6727-3p, hsa-miR-6728-3p, hsa-miR-6728-5p, hsa-miR-6729-5p, hsa-miR-6730-3p, hsa-miR-6730-5p, hsa-miR-6731-5p, hsa-miR-6732-3p, hsa-miR-6732-5p, hsa-miR-6733-3p, hsa-miR-6733-5p, hsa-miR-6734-3p, hsa-miR-6734-5p,
hsa-miR-6735-3p, hsa-miR-6735-5p, hsa-miR-6736-3p, hsa-miR-6736-5p, hsa-miR-6737-5p, hsa-miR-6738-3p, hsa-miR-6738-5p, hsa-miR-6739-3p, hsa-miR-6739-5p, hsa-miR-6741-3p, hsa-miR-6742-3p, hsa-miR-6742-5p, hsa-miR-6743-5p, hsa-miR-6744-5p, hsa-miR-6745, hsa-miR-6746-3p, hsa-miR-6746-5p, hsa-miR-6747-3p, hsa-miR-6747-5p, hsa-miR-6748-3p, hsa-miR-6748-5p, hsa-miR-6749-3p, hsa-miR-675-5p, hsa-miR-6750-3p, hsa-miR-6750-5p,
hsa-miR-6751-3p, hsa-miR-6751-5p, hsa-miR-6752-3p, hsa-miR-6753-5p, hsa-miR-6756-3p, hsa-miR-6756-5p, hsa-miR-6757-3p, hsa-miR-6757-5p, hsa-miR-6758-3p, hsa-miR-6758-5p, hsa-miR-6759-3p, hsa-miR-676-5p, hsa-miR-6760-3p, hsa-miR-6760-5p, hsa-miR-6761-5p, hsa-miR-6762-5p, hsa-miR-6763-5p, hsa-miR-6764-5p, hsa-miR-6765-3p, hsa-miR-6765-5p, hsa-miR-6766-3p, hsa-miR-6766-5p, hsa-miR-6767-3p, hsa-miR-6768-3p, hsa-miR-6769a-5p,
hsa-miR-6769b-3p, hsa-miR-6769b-5p, hsa-miR-6770-3p, hsa-miR-6770-5p, hsa-miR-6771-3p, hsa-miR-6771-5p, hsa-miR-6772-5p, hsa-miR-6774-3p, hsa-miR-6775-5p, hsa-miR-6776-3p, hsa-miR-6776-5p, hsa-miR-6777-3p, hsa-miR-6777-5p, hsa-miR-6778-3p, hsa-miR-6778-5p, hsa-miR-6779-5p, hsa-miR-6780a-3p, hsa-miR-6780a-5p, hsa-miR-6780b-5p, hsa-miR-6781-3p, hsa-miR-6782-3p, hsa-miR-6782-5p, hsa-miR-6783-3p, hsa-miR-6783-5p, hsa-miR-6784-3p,
hsa-miR-6785-5p, hsa-miR-6787-3p, hsa-miR-6787-5p, hsa-miR-6788-5p, hsa-miR-6789-3p, hsa-miR-6789-5p, hsa-miR-6790-3p, hsa-miR-6790-5p, hsa-miR-6791-3p, hsa-miR-6791-5p, hsa-miR-6792-3p, hsa-miR-6792-5p, hsa-miR-6793-3p, hsa-miR-6793-5p, hsa-miR-6794-3p, hsa-miR-6794-5p, hsa-miR-6795-3p, hsa-miR-6795-5p, hsa-miR-6796-3p, hsa-miR-6797-5p, hsa-miR-6798-5p, hsa-miR-6799-5p, hsa-miR-6801-5p, hsa-miR-6803-5p, hsa-miR-6804-5p,
hsa-miR-6805-3p, hsa-miR-6805-5p, hsa-miR-6806-3p, hsa-miR-6807-5p, hsa-miR-6808-3p, hsa-miR-6808-5p, hsa-miR-6809-3p, hsa-miR-6809-5p, hsa-miR-6810-5p, hsa-miR-6811-3p, hsa-miR-6811-5p, hsa-miR-6812-3p, hsa-miR-6812-5p, hsa-miR-6814-3p, hsa-miR-6814-5p, hsa-miR-6815-3p, hsa-miR-6816-5p, hsa-miR-6817-3p, hsa-miR-6817-5p, hsa-miR-6818-3p, hsa-miR-6818-5p, hsa-miR-6819-3p, hsa-miR-6819-5p, hsa-miR-6820-3p, hsa-miR-6820-5p,
hsa-miR-6821-3p, hsa-miR-6822-5p, hsa-miR-6823-3p, hsa-miR-6823-5p, hsa-miR-6824-5p, hsa-miR-6825-5p, hsa-miR-6826-3p, hsa-miR-6826-5p, hsa-miR-6827-5p, hsa-miR-6828-3p, hsa-miR-6828-5p, hsa-miR-6829-3p, hsa-miR-6830-3p, hsa-miR-6830-5p, hsa-miR-6831-5p, hsa-miR-6832-3p, hsa-miR-6832-5p, hsa-miR-6833-3p, hsa-miR-6835-3p, hsa-miR-6835-5p, hsa-miR-6836-3p, hsa-miR-6836-5p, hsa-miR-6837-3p, hsa-miR-6837-5p, hsa-miR-6838-5p,
hsa-miR-6840-3p, hsa-miR-6840-5p, hsa-miR-6841-3p, hsa-miR-6845-3p, hsa-miR-6845-5p, hsa-miR-6846-3p, hsa-miR-6846-5p, hsa-miR-6848-5p, hsa-miR-6849-3p, hsa-miR-6849-5p, hsa-miR-6851-5p, hsa-miR-6852-3p, hsa-miR-6852-5p, hsa-miR-6853-3p, hsa-miR-6854-5p, hsa-miR-6855-3p, hsa-miR-6855-5p, hsa-miR-6856-5p, hsa-miR-6857-3p, hsa-miR-6857-5p, hsa-miR-6858-5p, hsa-miR-6859-3p, hsa-miR-6859-5p, hsa-miR-6861-5p, hsa-miR-6862-3p,
hsa-miR-6863, hsa-miR-6864-3p, hsa-miR-6865-3p, hsa-miR-6866-3p, hsa-miR-6867-3p, hsa-miR-6867-5p, hsa-miR-6868-3p, hsa-miR-6868-5p, hsa-miR-6870-3p, hsa-miR-6870-5p, hsa-miR-6871-3p, hsa-miR-6872-3p, hsa-miR-6872-5p, hsa-miR-6873-3p, hsa-miR-6873-5p, hsa-miR-6875-3p, hsa-miR-6876-3p, hsa-miR-6876-5p, hsa-miR-6877-3p, hsa-miR-6878-5p, hsa-miR-6879-3p, hsa-miR-6879-5p, hsa-miR-6880-5p, hsa-miR-6883-3p, hsa-miR-6883-5p,
hsa-miR-6884-3p, hsa-miR-6884-5p, hsa-miR-6885-3p, hsa-miR-6885-5p, hsa-miR-6886-5p, hsa-miR-6887-3p, hsa-miR-6887-5p, hsa-miR-6888-5p, hsa-miR-6889-5p, hsa-miR-6890-3p, hsa-miR-6891-5p, hsa-miR-6892-3p, hsa-miR-6893-3p, hsa-miR-6893-5p, hsa-miR-6895-5p, hsa-miR-7-1-3p, hsa-miR-7-2-3p, hsa-miR-7-5p, hsa-miR-708-5p, hsa-miR-7106-5p, hsa-miR-7108-5p, hsa-miR-7109-3p, hsa-miR-7109-5p, hsa-miR-7110-3p, hsa-miR-7111-3p,
hsa-miR-7111-5p, hsa-miR-7112-3p, hsa-miR-7113-5p, hsa-miR-7114-3p, hsa-miR-7150, hsa-miR-7151-3p, hsa-miR-7151-5p, hsa-miR-7152-3p, hsa-miR-7153-3p, hsa-miR-7153-5p, hsa-miR-7155-5p, hsa-miR-7156-3p, hsa-miR-7156-5p, hsa-miR-7157-5p, hsa-miR-7158-3p, hsa-miR-7158-5p, hsa-miR-7159-5p, hsa-miR-7160-3p, hsa-miR-7160-5p, hsa-miR-7161-3p, hsa-miR-7161-5p, hsa-miR-7162-3p, hsa-miR-7162-5p, hsa-miR-744-3p, hsa-miR-744-5p,
hsa-miR-7515, hsa-miR-758-5p, hsa-miR-759, hsa-miR-761, hsa-miR-762, hsa-miR-764, hsa-miR-765, hsa-miR-766-3p, hsa-miR-766-5p, hsa-miR-767-3p, hsa-miR-767-5p, hsa-miR-769-3p, hsa-miR-770-5p, hsa-miR-7703, hsa-miR-7704, hsa-miR-7843-5p, hsa-miR-7844-5p, hsa-miR-7845-5p, hsa-miR-7847-3p, hsa-miR-7849-3p, hsa-miR-7850-5p, hsa-miR-7852-3p, hsa-miR-7854-3p, hsa-miR-7855-5p, hsa-miR-7856-5p,
hsa-miR-7973, hsa-miR-7975, hsa-miR-7977, hsa-miR-802, hsa-miR-8052, hsa-miR-8053, hsa-miR-8054, hsa-miR-8055, hsa-miR-8056, hsa-miR-8059, hsa-miR-8061, hsa-miR-8062, hsa-miR-8063, hsa-miR-8064, hsa-miR-8065, hsa-miR-8066, hsa-miR-8068, hsa-miR-8069, hsa-miR-8070, hsa-miR-8073, hsa-miR-8074, hsa-miR-8076, hsa-miR-8077, hsa-miR-8079, hsa-miR-8080,
hsa-miR-8082, hsa-miR-8083, hsa-miR-8084, hsa-miR-8085, hsa-miR-8087, hsa-miR-8089, hsa-miR-8485, hsa-miR-873-3p, hsa-miR-873-5p, hsa-miR-874-3p, hsa-miR-874-5p, hsa-miR-875-3p, hsa-miR-876-3p, hsa-miR-876-5p, hsa-miR-877-3p, hsa-miR-877-5p, hsa-miR-885-3p, hsa-miR-885-5p, hsa-miR-887-5p, hsa-miR-888-3p, hsa-miR-889-5p, hsa-miR-890, hsa-miR-891a-3p, hsa-miR-892a, hsa-miR-892b,
hsa-miR-892c-3p, hsa-miR-892c-5p, hsa-miR-9-3p, hsa-miR-9-5p, hsa-miR-920, hsa-miR-922, hsa-miR-924, hsa-miR-92a-1-5p, hsa-miR-92a-2-5p, hsa-miR-92a-3p, hsa-miR-92b-3p, hsa-miR-92b-5p, hsa-miR-93-3p, hsa-miR-93-5p, hsa-miR-935, hsa-miR-937-5p, hsa-miR-939-3p, hsa-miR-939-5p, hsa-miR-940, hsa-miR-941, hsa-miR-942-5p, hsa-miR-95-5p, hsa-miR-9500, hsa-miR-96-3p, hsa-miR-96-5p,
hsa-miR-98-3p, hsa-miR-98-5p, hsa-miR-99a-5p, hsa-miR-99b-5p
